Dom34-Hbs1 complex
Saccharomyces cerevisiae S288C, Gene Ontology annotations

A protein complex consisting of one subunit known as Dom34 or Pelota that has similarity to translation termination factor eRF1, and another subunit, Hbs1, that is a GTPase with similarity to translation termination factor eRF3. The Dom34-Hbs1 complex has a role in cotranslational mRNA quality control by promoting ribosomal subunit dissociation and peptidyl-tRNA release when translation is stalled, facilitating no-go decay and nonstop decay.

Identifier: GO:1990533
Synonyms: Dom34:Hbs1 complex
Parent terms: is a protein-containing complex
Aspect: cellular component
Evidence codes: IBA biological aspect of ancestor; IDA direct assay; IEA electronic annotation; IPI physical interaction

Genes annotated directly (2):
- DOM34 (ribosome dissociation factor DOM34): part of, IDA PMID:21102444; IDA PMID:21623367; IPI PMID:21623367; IBA; 1 more
- HBS1 (ribosome dissociation factor GTPase HBS1): part of, IDA PMID:21102444; IDA PMID:21623367; IPI PMID:21623367; IEA
